Organism: Rattus norvegicus
Source: miEAA, GO Annotations indirect mature

microRNAs (3):
rno-miR-132-3p, rno-miR-212-3p, rno-miR-335

microRNA set: regulation of actin filament polymerization (GO:0030833)
